# Retina Neovascularization MP:0008852

Organism: Mus musculus
Source: Enrichr library MGI Mammalian Phenotype Level 4 2024
Set type: genes associated with a phenotype
Resource: http://www.informatics.jax.org/

Genes (17):
- Angpt2 (angiopoietin 2)
- Anpep (alanyl aminopeptidase, membrane)
- Apoe (apolipoprotein E)
- Cbs (cystathionine beta-synthase)
- Cdh13 (cadherin 13)
- Cisd2 (CDGSH iron sulfur domain 2)
- Crb1 (crumbs family member 1, photoreceptor morphogenesis associated)
- H2ax (H2A.X variant histone)
- Klhl20 (kelch-like 20)
- Limk2 (LIM domain kinase 2)
- Map3k1 (mitogen-activated protein kinase kinase kinase 1)
- Prph2 (peripherin 2)
- Rock2 (Rho-associated coiled-coil containing protein kinase 2)
- Rpl24 (ribosomal protein L24)
- Slc4a5 (solute carrier family 4, sodium bicarbonate cotransporter, member 5)
- Tgfa (transforming growth factor alpha)
- Vldlr (very low density lipoprotein receptor)
